macrophage migration inhibitory factor signaling pathway
Sus scrofa, Gene Ontology annotations

The series of molecular signals initiated by macrophage migration inhibitory factor binding to its receptor on the surface of a target cell, and ending with the regulation of a downstream cellular process, e.g. transcription.

Identifier: GO:0035691
Synonyms: macrophage migration inhibitory factor signalling pathway; MIF signaling pathway
Parent terms: is a cytokine-mediated signaling pathway
Aspect: biological process
Evidence codes: IEA electronic annotation

Genes annotated directly (1):
- CD74 (CD74 molecule): involved in, IEA
